# protein carrier activity

Organism: Mus musculus
Source: Gene Ontology annotations
Aspect: molecular function
Evidence codes: IBA biological aspect of ancestor; IDA direct assay; IEA electronic annotation; IMP mutant phenotype; ISO sequence orthology; ISS sequence or structural similarity

Directly binding to a protein and delivering it either to an acceptor molecule or to a specific location.

Genes annotated directly (15):
- Ift122 (intraflagellar transport 122): contributes to, ISO
- Ankrd13c (ankyrin repeat domain 13c): enables, IBA; IEA; ISO
- Gas1 (growth arrest specific 1): enables, IMP (has input Shh; part of positive regulation of smoothened signaling pathway) PMID:21664576; IDA (has input Shh; part of positive regulation of smoothened signaling pathway) PMID:33038332; IEA; ISO
- Pdcd2 (programmed cell death 2): enables, ISS; ISO
- Gpr45 (G protein-coupled receptor 45): enables, IMP (has input UniProtKB:P63092; part of protein localization to non-motile cilium; part of negative regulation of eating behavior) PMID:40472089
- Crlf1 (cytokine receptor-like factor 1): enables, ISS; IEA; ISO
- Gpihbp1 (GPI-anchored HDL-binding protein 1): enables, IDA PMID:20620994
- Pex5 (peroxisomal biogenesis factor 5): enables, ISS; ISO
- Nup214 (nucleoporin 214): enables, ISO; IEA
- Scube2 (signal peptide, CUB domain, EGF-like 2): enables, IDA (has input Shh; part of positive regulation of smoothened signaling pathway) PMID:22677548; IDA (has input Shh; part of positive regulation of smoothened signaling pathway) PMID:22902404; IDA (has input Shh; part of positive regulation of smoothened signaling pathway; occurs in extracellular region) PMID:33038332; IEA; 1 more
- Cdon (cell adhesion associated, oncogene regulated): enables, IDA (has input Shh; part of positive regulation of smoothened signaling pathway) PMID:16647304; IMP (has input Shh; part of positive regulation of smoothened signaling pathway) PMID:21664576; IDA (has input Shh; part of positive regulation of smoothened signaling pathway) PMID:33038332; IEA
- Boc (BOC cell adhesion associated, oncogene regulated): enables, IDA (has input Shh; part of positive regulation of smoothened signaling pathway) PMID:16647304; IMP (has input Shh; part of positive regulation of smoothened signaling pathway) PMID:21664576; IDA (has input Shh; part of positive regulation of smoothened signaling pathway) PMID:33038332; IEA
- Get4 (golgi to ER traffic protein 4): enables, IBA; IEA; ISO
- Stx1a (syntaxin 1A (brain)): enables, ISO; IEA
- Nup58 (nucleoporin 58): enables, ISO; IEA

Genes annotated directly: enables, ISO (11):
Avp, Cttn, Dusp16, Kpnb1, Lbr, Nolc1, Nup153, Nup98, Oxt, Stx1b, Syp

Genes annotated directly: enables, IEA; ISO (8):
Bag6, Clu, Wfs1, Wrap53, Pex19, Bsg, Get3, Cntfr

Genes annotated directly: contributes to, IEA; ISO (4):
Ift140, Ift27, Wdr19, Wdr35

Further genes annotated to more specific terms (52):
Emc7 Afg3l2 Emc8 Afg3l1 Dnajb11 Vbp1 Emc3 Pex1 Hirip3 Ipo9 Mtch2 Asf1a Nasp Nap1l1 Emc1 Daxx Smarcad1 Pfdn5 Pfdn4 Pex6 Timm10 Aip Ptma Emc6 Prdm12
Asf1b Mtch1 Hira Vps72 Pfdn6 Timm22 Ttc1 Emc2 Supt16 Cox18 Timm9 Pfdn1 Mmgt2 Pfdn2 Oxa1l Emc4 Anp32e Emc10 Jdp2 Spty2d1 Myd88 Mmgt1 Chaf1a Aplf Atad1
Atp13a1 Emc9

Identifier: GO:0140597
Synonyms: protein carrier chaperone
Parent terms: is a molecular carrier activity
Child terms with annotated genes: membrane insertase activity (19); unfolded protein holdase activity (11); membrane protein dislocase activity (6); histone chaperone activity (19)
